Therapeutic Target Database, clinical trial target

Drugs by highest clinical status
Phase 1: JNJ-64417184

Function: Responsible for RNA synthesis (replicase and transcriptase), cap addition, and cap methylation. Performs also the polyadenylation of subgenomic mRNAs by a stuttering mechanism at a slipery stop site present at the end of viral genes. The template is composed of the viral RNA tightly encapsidated by the nucleoprotein (N) (Probable). The viral polymerase binds to the genomic RNA at two differents sites in the 3' leader promoter thereby initiating either genome replication or mRNA transcription. In the transcription mode, the polymerase performs the sequential transcription of all mRNAs using a termination-reinitiation mechanism responding to gene start and gene end signals. Some polymerase disengage from the template at each gene junction, resulting in a decreasing abundance of transcripts from the 3' to the 5' end of the genome (Probable). The first gene is the most transcribed, and the last the least transcribed (Probable). Needs as cofactors the phosphoprotein for processivity and the M2-1 anti-termination protein. Polyribonucleotidyl transferase (PRNTase) adds the cap structure when the nascent RNA chain length has reached few nucleotides. Ribose 2'-O methylation of viral mRNA cap precedes and facilitates subsequent guanine-N-7 methylation (By similarity). In the replication mode, the polymerase replicates the whole viral genome without recognizing the gene end transcriptional signals. The ability of the polymerase to override the gene end signals as it is producing the antigenome is probably due to replicative RNA becoming encapsidated with nucleoprotein as it is synthesized.
Synonyms: Protein L; Large structural protein; Replicase; Transcriptase
Gene: HRSV L
Target: HRSV RNA-directed RNA polymerase L (HRSV L)
